Gene set: Progressive gait ataxia
Species: Homo sapiens
Database: Enrichr library DisGeNET
Set type: genes associated with a disease
Resource: https://www.disgenet.org

Genes (9):
UBE3A, TPP1, SPTBN2, TWNK, ANO10, EEF2, SACS, SETX, POLG
